Disease: Urinary Incontinence, Stress
Species: Rattus norvegicus
Database: Rat Genome Database disease ontology annotations
Description: Involuntary discharge of URINE as a result of physical activities that increase abdominal pressure on the URINARY BLADDER without detrusor contraction or overdistended bladder. The subtypes are classified by the degree of leakage, descent and opening of the bladder neck and URETHRA without bladder contraction, and sphincter deficiency.
Identifier: DOID:9001330
Parent terms: is a Urinary Incontinence
Child terms with annotated genes: female stress incontinence (1)
Evidence codes: IEP expression pattern; ISO sequence orthology

Genes annotated directly (2):
- Loxl1 (lysyl oxidase-like 1): ISO PMID:22765198
- Eln (elastin): IEP PMID:19878076

Further genes annotated to more specific terms (1):
- Rgs2 (regulator of G-protein signaling 2)
